Gene set: PMC8384902-mmc5.xlsx-H128 PROX1 ChIP-Symbol PROX1
Species: Homo sapiens
Database: Enrichr library Rummagene transcription factors
Study: PMC8384902
Set type: gene sets mined from supplementary tables of open-access papers
Resource: https://rummagene.com/

Genes (1719):
SLC16A10 RRAS AAAS MANBAL NR3C1 YAE1 PARD3B NRM TMCC1 MDGA1 VPS37C CCDC107 NUAK2 NAV1 CNTRL METTL26 MAP3K11 DLL1 SH2B3 LYRM7 DNAJB13 MSI2 FKBP2 CCDC25 PIPOX
HOXB2 PTTG1 RPLP1 SPPL3 CPT1C SARAF RARA APOF OMA1 ROBO1 ANKEF1 TCF4 ZNF579 ASF1B RSPH14 MAFF TUT1 APOLD1 CRNKL1 RANBP3 DYNLRB1 NECAB3 PFDN5 UBAP2L FKBP3
MARCKS KCNH7 RAB36 NKAP CMPK1 TNS2 ANTKMT ZNF726 SEC23B MTF2 B3GLCT KLF1 DBP SIAE SIPA1L3 SLC44A1 ARID1A ETS2 PTDSS2 FPGT AGPAT1 EFHD2 ATP5F1D NACA KASH5
METTL15 CAPNS1 ROCK1 TMPPE ZBTB7C CNIH2 FLRT1 RIPPLY3 TTC16 ZNF217 ATF5 ATP5F1B CRMP1 METTL16 CRACDL ATP2C1 HNRNPR ZNRF3 SOX13 SRSF7 NR1D1 CENPT PPP1R37 HOXD10 RIC1
KIFC3 REPIN1 BLCAP APOA1 H2BC5 SHC1 MYT1L GPRIN3 PSAP PAQR7 DPM3 SYNCRIP PEDS1-UBE2V1 MICAL2 MLLT11 MCRIP2 SLC37A4 SOX1 PSKH1 TGOLN2 NFKBIB TTC9C CDKN2C RASD1 ZBTB20
PAM PTGES3 ACADVL MAPK10 DVL2 BTG2 JUN PBX2 MAP7 RNF183 MEX3A PLXNA2 KRTCAP2 MYCBP2 HPS4 CYB561 TPM3 DRC10 PSG3 HES1 ENC1 ATL1 ZNF90 MRPL49 CLDN9
CCDC159 NR0B2 SMAD9 THADA CD68 PCM1 ZNF628 GDF5 SLCO3A1 TRPT1 TPRN FOXK1 PACSIN2 DLX5 SPRYD3 PLEKHG1 LGI2 FAM168A H2BC11 SF3B4 MEST FAM184A PIK3R3 KRT18 H4C3
CABLES1 KRTAP10-8 TMTC2 EPS8 TSPAN8 CREB3 CDC42EP3 LRTOMT DEDD CEACAM6 HNRNPUL2 SIX1 ST18 CCNF CFL1 SCAND1 PFDN2 GLB1L3 SH3GLB1 E2F2 ATPSCKMT MIDN MED24 EEF1G PHC2
MEGF11 USP47 NEK8 HSPA1B ENTREP3 AFTPH MANEA SLC37A1 ZNF718 CDKN1A MUS81 ZCWPW1 DLGAP1 PPP1R35 RARB TOMT ST7L SPEF1 ANAPC2 CFAP61 ZNF575 H4C1 SSH3 SUMF2 ZNF221
CHST4 AP2A1 TMEM131 STPG3 MNT CADPS2 GCLC CAAP1 KRT86 PDRG1 NRXN1 SYTL3 TMEM154 MRPS23 VMAC TMUB1 ZXDB MNAT1 ATP5MC2 MED27 ID3 EGLN3 ZNF444 ZXDA CA5A
NAA38 HNRNPA2B1 ZNF704 MFSD2A SAFB2 ZNF768 DDC HOOK2 CDKN2A ALG5 RAVER2 AKR1A1 FARSA IGSF11 KAT5 MTA2 ETFDH TSKS DDX23 NFIC USP33 TUBB2A ZNF213 RELN TPR
GSK3B SIRT2 SPRR2E NME4 NFIB BORCS5 YY1 FKRP SREBF2 OR51E2 CDC42SE1 ATP2A2 INSIG1 ORAI1 BCL11B KIF11 SCN3A DBH RNF5 TAMALIN SLC3A2 H4C13 FIBP VEPH1 CYTH2
GPR84 TOX3 CTTNBP2NL RAD1 CSRP1 SGK3 AHSA1 PLEKHG5 XIAP SMARCA2 PBX1 RSPH1 SFT2D2 SLC26A7 HNRNPLL ZC3H12C GRIN2D MKRN4P KLHL8 NAV2 TESK1 PRDX1 ITPRID1 SRRD DENND4A
PAX9 VAMP3 CCDC174 ACSF3 TUBA1C TIGD3 RBM7 SYT4 ZIC5 SDF2 BET1L RAB34 MAPRE2 TIPRL PAIP2B CACYBP SEC62 DECR2 LRRFIP1 KIF3B ARHGEF19 USP15 KRT80 ESRRA CLUH
KLHL12 DAPP1 PTMA BCL9L NFATC3 PLEKHG2 NCOR2 PARP3 H2AC20 CITED2 SHB DNASE2 GLB1 MB21D2 RAB13 COPZ1 KCNK3 H1-2 H2AC12 CKS1B ZCRB1 GPR137 NUP62 SHMT2 ARID1B
DCAF7 CHURC1 SCGN DPAGT1 DGKZ SLC38A6 ANKS1B MTAP CMTM8 RIC8A UBE2QL1 FAU H2BC13 CCDC34 FUZ TRMT13 CRTC2 YPEL2 RCAN1 RXRB ICA1 SAE1 NRDC RALYL SPTAN1
BLOC1S5 RNF186 TBC1D17 PCBP4 KAZALD1 CPD RGP1 KDM6B RXFP4 COXFA4L2 FANCC IER5L DUSP16 CRIP2 INTU TUSC1 SYNJ2 CCT5 GRK2 FKBP1C ABLIM1 MTA1 PTPRN2 ID4 MSMP
C1QTNF1 MEF2D OR51D1 HOXB9 INSM1 TBC1D4 SPRR2D SOX15 ANO9 PRKCA CARD19 FPGT-TNNI3K ZNF706 CDKN1B KLF4 GAB4 CXCR4 EML3 TRAM1 SMAD7 NUP54 CLDN6 UQCC3 MOCS2 SPRR2B
MYCL AKR1B1 POLR3GL HNRNPL UBE2M RAB3D CNTNAP2 PPOX KMT2D TTC9 PRPF4 TMEM143 CHMP7 ZNHIT2 GCA SYT7 PTPN2 DYNLT4 BBC3 PIK3C2B ATXN7L3B MAML3 ESYT1 MAP10 KRTAP10-12
TMPRSS7 PDLIM1 CASZ1 KLF10 RBM12 GRIK3 NTN3 TRIM9 FBXO28 SDHAF2 RTN4IP1 SLC25A1 H2AC8 RPA3 ID1 PYCR2 CEACAM7 ZNF398 PTPRD STRN TRAPPC2 MATR3 SUSD6 TRIT1 SRGAP1
PLAC1 H4C12 RPL38 CCDC175 GAPDH RNF181 SOX2 CRYGB NAT14 TBL1XR1 H4C2 TMBIM4 ZNF341 FAM174C ETS1 ARHGAP22 CDC26 POMT2 DTNA ZMYM6 SACM1L MDM4 MPG FMC1-LUC7L2 LMBR1L
NEB SPHK2 SF3B2 DNAJC4 CTC1 CSTF3 PHF12 ADAMTS18 NNAT EXO1 FOXD1 YIF1A RPF1 PSG1 SLC39A1 BRD4 RALGAPB STX1A MYL6 KIFAP3 LMCD1 EFEMP2 CDK5RAP1 GPR68 CFL2
GBA2 MYG1 PGP MBIP RAB3B SETD1B FAM219A EEF1E1 EEIG1 LPGAT1 ATP6V0B AKAP11 TFF3 GSTZ1 CNPY4 CDC25B SWSAP1 NCK2 HMCN2 LDAH BRD2 AGER SLC38A8 SFN PSG9
PANK2 ABLIM2 TGFB2 ZNF608 LRRC61 TBC1D8 CADM1 RHBDL1 DCDC2 RRP9 DDX39A FGGY KRTAP10-10 ZNF428 FAM174B RASSF6 CNFN UQCC2 PRR14 MLST8 ZFP69 SLC26A9 SEC22B NBAS TOGARAM1
KRTAP10-6 SLC35D3 SYCE2 ACSL1 NXPH4 ZMYM2 FRY PCNX4 RNF167 TUBB RP1L1 CDK5R1 CENPB RASGEF1B SH3BP4 RICTOR TXNDC12 FMC1 SP6 CPLANE2 THAP11 ABL1 PEDS1 IL4I1 SPA17
TRIM46 RDH10 DPYD KIF18A ISL1 INTS3 CYB5R1 CIRBP CASD1 SYPL1 MBNL3 BORCS6 CFAP298 H4C5 NCOA3 ZNF490 PTTG3P ISYNA1 CS PFAS SLC25A11 LRP6 CKS2 ZC3H7A ANTXR1
CFAP276 RING1 SLC25A45 TNNI3K MCTS1 PLCB3 YBX1 EPRS1 PFN2 KRTAP10-11 PSRC1 EIF4A3 CSRNP3 ATG101 SRSF1 SPPL2B AMDHD2 LRCH4 BICDL2 TMEM88 VAT1 WDR36 THAP12 CPSF7 WDR46
SSNA1 APBA1 TXNIP SLC60A2 PINLYP TM7SF2 VEGFB RREB1 RPS5 VLDLR PER1 SAXO6 UGCG SLC23A2 H2AC4 BSCL2 HAGHL CACHD1 EHBP1L1 ABRACL DPH2 FAM47E-STBD1 GNG3 TARBP2 PCSK1
SREBF1 ZC3H10 EPB41L4B MKRN1 ANKRD34A FOXA2 WDR74 LONP1 NIBAN2 TLN1 KDM3B JAG2 TMEM179B DHX38 NUDT22 FASTK MTCH2 TNFRSF12A TLCD1 LACTB NIT1 RAI1 PXYLP1 SLC7A11 RBM39
SPIN1 TRAF4 SPAG4 RBM38 ENO4 CHD6 TMEM205 PFN1 ATF4 CPVL STARD10 PYGO2 RCAN3 DEK IL17RA RGL2 RNF19A IRF2BP2 PES1 METTL15P1 H4C6 PTRH1 CCNE2 PSMB7 PMVK
EFNA3 ZNF532 NAA20 TSPAN11 SARS2 CHRM4 CBX8 ZMYM1 TFEB PRUNE2 CDC42EP4 ITPR3 VEZF1 IGFBP5 AP4E1 TMTC3 KLF7 COX20 MINPP1 SPAG7 SPRR2G TSC22D1 NFIA KCTD14 ENTPD2
HOXD11 RGMB AGO2 MEPCE MCOLN3 FIZ1 PBK H3C14 TOX GPSM3 ARL6IP4 DHX8 MTX1 PRMT1 NFIL3 RPL13A LMNA KCNB2 E2F1 DTWD1 RABEP1 HOXB7 MDM2 SUN1 PCNX3
CBX5 BCL2L1 ETHE1 ZMYND8 ZNF284 KCNN4 SP2 SEC14L1 STRBP MAP1LC3A CDK13 BCAT2 STUB1 ZNRD2 FAM89B TMEM203 PERP PCMTD1 PAX6 NDUFA11 CORO2A HOXD8 H4C9 REV3L BAZ2A
TUT4 TXNDC11 TPX2 CFAP20DC CD164 ID2 NPFF XKR7 FBXO11 DRC4 CDC20 AHDC1 FAM47E PEX16 ATG16L2 RLIM TRMT5 MACIR TMEM181 TRAF3IP2 RAD23B FRMD8P1 ERN1 MARK1 SPACDR
ANXA2 LRATD2 GPR179 RAPGEF4 CHMP2B LDLR ZDHHC21 VAV2 ARHGEF39 TMEM223 NASP FBXL16 BRAT1 ITPA NUTF2 TUBB2B B4GALT2 LRBA MRAP2 RHOJ PITPNM2 ANKRD13D SYT1 FGD2 STAT2
ZCCHC3 GXYLT2 PEMT H4C16 RBMX TOMM20 PTOV1 PRKACA NCAPD2 TAF6 FARP1 MAPKAPK2 TTC14 SAPCD2 PPP1R15B SH3RF1 IL5RA SMG9 PRNP RAB40C ATP6V1G1 ITPKB EIF4A1 NUDT14 ABHD14B
AMN1 CEP41 PHF23 B3GALT4 RNFT2 WASF3 H4C11 WASF2 TPD52 HOXD12 RBP1 SRL ATP8B1 ALDH16A1 SPRR2A H2AC19 DAXX ZNF106 HINT2 KLHL28 ZNF732 COG1 FAM227B DHX9 CHURC1-FNTB
KDELR1 CCT6A TMEM200C SMG5 CUTA ZNF716 CTNNB1 GHRH BRICD5 ERF HOMEZ VPS50 AP4M1 ZNF775 EZR MTCL2 NFIX SECISBP2 SUPT6H SCAF11 ZNRF2 ZBTB7B COPS7B DUSP10 AMACR
DRC8 GPR19 HABP4 ANKRD50 SKA2 INPPL1 RERE CCDC177 SCAF1 LEMD3 HSPA1A JMJD8 ARL14EP HCFC1R1 BANP YWHAG LRIG2 VIPAS39 WNT9A AURKB BCAR3 IRGQ RYK VRK2 DLGAP4
TMEM14B TMEM151A SERGEF CR1L GLCCI1 PRKCI H2AC7 SCOC RECQL LPIN1 STAG2 LCA5 SLC2A12 TTC39C ZNF322 NDRG1 BTBD3 TPCN1 USP20 TREM1 EXOSC8 SEC11C KLHL36 GATAD2A ZNF708
SLCO4C1 ATL2 SSBP3 NKAIN2 GCNT2 CATSPERD NDOR1 PCNX2 MTA3 TUBB3 TP53INP2 NKX2-1 TTC21B H2AC21 SLC4A2 CCNL1 PDE6D PPP1R18 SRCIN1 CHN2 HIKESHI ELAPOR1 ABCB9 FOXK2 APP
CPA5 H4C8 MS4A15 TARDBP DPM2 CPA2 PPHLN1 MYL12B TEDC1 MC1R CENPM CNPY3 C2CD2L SMARCC2 RND2 MTRFR CFAP52 RTN1 PRDM11 PTP4A3 EPCAM MPHOSPH9 CCDC93 GZF1 SLC30A1
SASS6 USP13 ERCC6L2 CIDEC TMX1 BRINP1 CHMP2A AP2S1 CIART RPL18 LIFR XPO1 MPDU1 PPIP5K2 CEP295 TTC7A LRRIQ3 PRKRA TBC1D16 C8orf44-SGK3 TAPBP TRMT112 CUEDC1 RUNX1 SH2D6
BRD10 GULP1 UFC1 PRIM1 CCL28 BLTP2 HNRNPA1L3 RALGAPA2 BTBD19 ARHGEF2 PTCH1 GRP KRTAP10-5 KRTAP10-3 TMX3 PIAS3 WDR31 BAMBI ZNF117 SETD5 GADD45A MRPS21 LTBP3 SERBP1 PKM
SGK1 SMC2 DDIT3 MBLAC1 SRSF9 RAD23A RPS19BP1 GTSE1 CISD2 DAGLA CHRAC1 MCFD2 AACS BIRC8 UBE2D3 RPL7 SETBP1 SLC12A4 THOC6 CADM2 CLPP SSBP4 ABHD10 SMARCA4 CBX6
MS4A8 ATP6V1C1 LUC7L2 DHRS7 DLX6 DNAJB12 ELF3 ZNF205 TARS1 TOB1 PFDN6 FAM161A CCDC40 HNRNPA1 P3H1 TUBA1B GAB2 LFNG TMEM14DP GOLGA7B CORO1C DLG4 ABR STIL PUM2
BPHL REEP3 ADCYAP1 RWDD3 CYB5D1 SPRR2F CBARP JMJD1C SLC26A5 GBA1 TMEM14EP NCAM1 PPP2R1A ANXA2P2 LTBR FBXO15 TGIF1 CACNA2D1 LRRIQ1 MAP4K3 LAPTM4A SLC39A7 PAXIP1 MDK SLC25A36
CEACAM5 AP5S1 MYCLP1 UBXN1 SART3 ASXL3 TMEM229B ZBTB18 TMEM87A SENP3 LRIG1 NELFB PCSK2 OR51F2 PTTG2 SCARB2 GIN1 INHBE BANF1 PSD3 ALCAM WDR90 YWHAZ DNAI1 KCNMB2
TMEM107 CORO2B SDC2 AKAP8L PROCA1 PSG6 RTTN KIAA0319 HACL2 PPP1R3C RAPGEF5 ZNF436 RINL KDM5B PEG10 BAZ1B PDHB GINS2 DUSP4 TCF12 CLSTN1 MRPS12 AHNAK ABHD11 SART1
SRSF2 RBPJ HOXB4 VIRMA BTG3 GXYLT1 IER2 CRADD CDK5RAP3 TTF2 RFTN1 TBC1D24 STEAP3 SEM1 STX8 NHS TMEM63C DDIT4 ZNF524 NOD1 SYNGR4 SCRN2 MTHFD2L LARGE2 H1-4
HSPA1L GPRC5B NELL1 CUL4B SLC38A1 XBP1 DSP GTF2B EEA1 EXTL3 HINFP CCDC85B GLRX5 TMEM14C H1-1 RPL23A UAP1L1 SPIRE2 TMEM184B IPO13 KRTAP10-1 PIH1D1 TAF1D TUBB4B PNPO
RHOF TRAPPC9 NEGR1 NOL4 CABYR TACC2 CHD2 MIGA1 ZFP36 RASSF3 MGLL TMEM79 NFE2L2 TXNL4B PUM3 SNRPE CTSC KRT8 HIBCH MDC1 TLE3 SMIM45 U2AF2 TEAD1 ZBED5
RABGAP1L STRN4 KRTAP10-4 MTCH1 TFIP11 B3GNT5 ANKRD35 KIF19 ZC3H4 SRP9 ECH1 COX18 RHBDF1 PLA2G6 SHPRH RIMKLA XRCC1 GSE1 H3C13 H3C2 ARHGEF3 LSM5 UBC PFKP PDE4DIP
FKBP1A RPS27 GCDH CCDC106 SDCBP2 NUP107 ATG2A SOX4 HNRNPA3 ADIPOR1 MUC1 SGCE RBIS FANCA H4C15 COPS6 DCTN2 ANO6 EIF2D H2AC18 MRTFB KCNA1 MBD6 ABHD17B CALM3
KCNK4 SYNGAP1 HNRNPA1L2 SOX12 NRCAM TUBA1A TARBP1 HOXB6 GADD45G H3C15 TRAF7 EIF1AD PRMT3 RPL26L1 BCL2 FOXP1 COBL COP1 H1-5 SACK1E WDR24 MAP3K12 RFX2 BRIX1 SSC5D
RNF41 RITA1 DPYSL3 AKT1S1 ARHGAP24 SPG21 KICS2 GANC ACTL10 OGFOD2 RPS18 XRCC2 GAL3ST3 NCALD HMGB2 DHRS13 CBFA2T2 FRA10AC1 KITLG MAT2A ZNF595 ITPRIP SLU7 PBXIP1 PLXND1
MCUR1 GGCX HNRNPU PRR15L CDH1 TBC1D23 PSPH TCN2 TMEM131L BTF3L4 ISLR2 TRIM28 GGH INTS5 MCM7 QRSL1 NR4A2 CEP290 BCO1 SPTBN1 NALF1 CDKN2B MED25 CHD7 CR1
CHD3 IP6K3 BCL6 APH1A HINT1 SLC25A25 STIP1 PIP5KL1 DDX54 RAB11A ARL4D MED17 CREB3L4 RAB26 HBP1 PDPK1 RNF125 H4C14 SLC36A4 KRT7 SLC25A32 OSBPL5 MRPL51 ATP6V0C KIF21B
CCDC33 PRDX5 SLC50A1 RHOT2 RGS16 RETREG1 KRTAP10-9 OARD1 SPAG8 MYLIP DYNLL1 MYL6B SPRING1 PHIP KDM2B PROX1 GCNT1 ZC3H6 ASCL1 LBHD1 CNKSR3 MGAT5 ZNF764 NUMA1 ODR4
CXXC4 HSPA12A SCNN1A B3GAT3 KHDC4 GRAP2 KLHL29 ARAP1 HEPACAM2 MSH2 CALR ANAPC16 DNAJC19 MAP6D1 PRDM1 ROM1 LIPE LMNB1 VPS52 POU2AF3 CALU IER5 COMMD2 CLDN4 IRF2BPL
NUDC PHF1 ATF7 CBX3 STAT1 GABPB2 MICU1 SAP30 TMEM125 PSG4 RPL26 NPL TIAM1 TAGLN3 GDE1 NFYA NIPBL DARS1 BTG1 MZF1 NABP2 KIF5A SLC9A3 MFSD6 WDR87
PLK3 PELI2 TP53RK METRN ZNF728 ZNF580 SPAST PSG8 FANCM KCNH6 CTDSP2 FOXG1 PBX3 SLC1A4 GOLT1B JUNB CMIP BMF IQCE MSH6 SLC1A5 HEY1 HSPG2 TMEM63A TP53I11
CARMIL1 HOXB8 BTBD17 BRWD1 AVPR1B FBRS PRR11 HSPB1 CLDN3 STK24 FLOT2 ENO3 H4C4 VAMP2 HOXB5 NARS1 MED19 FRMD8 SOS1 WFIKKN1 PJVK PNKP MLXIP PPCS MGST2
JUND HSD17B8 LSM7 PDPK2P CPNE1 TFAP2A SNCAIP TNRC6B MTURN ENO1 MFSD11 SIX4 DCAF13 ELAVL4 GADD45GIP1 LIX1L ZNF688 CTRL ATR EMP3 TAF1B SIK1 PPP1R3E CCDC78 SLC25A13
DENND1B TIMM21 THBS3 AKAP8 ISCU EPOR HAX1 BAD SAFB THRA CCDC167 ZNF516 CRIP1 ADSL TNPO3 DBNDD1 RCBTB1 PEX5L ZFHX3 MACC1 ASCC1 MAVS UCP2 PIGP GLI1
SCN9A STX5 FNTB RPRD1A TP53INP1 PSG7 SLC27A5 ZBTB45 CDKN3 SACK1F BCL2L2 KRTAP10-2 CEP43 CAPZA1 RIMS2 PARD6B CEP250 KLF6 SRSF3 ATP1A1 LAMTOR1 RPS11 KCNH2 BFSP1 PPP1R14B
SEZ6 OGT NYAP1 TMEM109 H1-6 ABHD14A SATB2 HOXD9 NR4A1 ACE MYH9 ZMYND12 UBB HEXB TTC3 FAM120B TNFSF13 POLE3 ATP11A KLF3 ODAD1 NEURL1B FOXP4 RNF11 GABARAP
ABT1 NIPSNAP2 DCLK2 TMX2 EPHX1 ANKRD17 METTL27 CCDC57 LLPH CDK5 SFPQ AGAP3 ZBTB22 ESCO2 RNF225 NAIF1 PGLYRP4 HOXB3 EPN1 GSK3A MIS18A SLC38A2 ZIC2 KLF13 GRWD1
ETV6 ACTN4 HIPK3 GANAB BCR FBXO24 USP21 ARID2 TEDC2 FOXO6 NTF3 FOXJ3 CEACAM1 TAPBPL CCP110 MFHAS1 MYL12A AGFG2 REPS1
